Organism: Homo sapiens
Source: ChEA3 tissue library, cervix
Content: genes co-expressed with the factor in samples of this tissue

Co-expressed genes (300):
ZNF525, MAL2, ZNF702P, CLCA3P, TMEM265, ZNF625, C3orf38, GJB5, ZNF256, GJB6, CREB1, ANO1, FOXA2, COCH, SCEL, IVL, EHHADH, ZNF718, ABTB3, THSD1, FABP5P7, BMS1P10, SYNJ2BP-COX16, SMOC2, PRSS3,
FHOD3, TUBBP5, CALM1, CDH1, MAP9, CCND2, PCDHA12, RNASE7, CTNNBIP1, RAB27B, SH3BP1, ARL2BP, GPN1, LINC00431, ZNF28, MED27, HOXA1, RCAN3, MALL, GPR15LG, FOXD1, CERS6, FGF11, FRMD4A, MNAT1,
PLD5, ENTPD3, CXorf49, CXorf49B, CARD11, ZNF883, STX6, CSNK1A1, ZNF699, PAX8, PIP4P2, ZNF845, RP11-255H23.2, AC027612.6, RP11-618P13.1, MGAT2, ATP10D, ANKRD6, TTC5, SH3BGRL2, ZNF736, ZNF137P, ERVMER34-1, HSD17B3, OVOL1,
HDAC9, CDC42EP3, RAB18, NLRP3P1, CRISPLD1, ANKEF1, EPB41L5, NALCN, P2RY1, RAMP2, TMED7-TICAM2, MOCS1, GJB4, CTD-2583A14.9, ZNF813, FAM91A1, PLPPR5, ZNF22, HAS2, NSFL1C, MAX, RP11-794P6.2, RPL7L1P1, TTC6, RNF2,
SERPINA5, ZNF410, ZDHHC20, HMGN2P36, CT62, ZNF808, MED6, TFCP2L1, ELK3, PGAP4, SYNJ2BP, PRSS8, CSNK2A1, NGFR, SGMS2, ZNF32, ROCK1, SPOPL, HOXA3, MOB1A, PRELID2, ERICH2, ARK2N, ALDH1A3, FSIP1,
PRKAG2, FAM110A, SPTLC1P1, UCHL3, RAET1L, AP003419.11, WDR89, CSNK2A3, GNPNAT1, KIAA0040, RP11-453E17.3, IDS, OR1H1P, OGFRL1, EHBP1, LRRC8B, HNRNPA1P57, PTENP1, AC098826.5, MACC1, RP11-204M4.2, NXPH3, TMEM191A, GAS6, ZNF354C,
HOMER2, IFNWP19, AKT3, KIAA1549L, YTHDF3, HOXA9, RP11-402P6.9, SAA1, KRT6A, RP11-146B14.1, PSMF1, RP11-423H2.1, IFT70A, ZFP92, AGAP13P, NT5C1B, FLG, MTURN, ZNF569, STARD13, ZNF649, BRMS1L, UGT1A6, ZNF658, ADIRF,
ZFP90, UBE2Q2, RP11-1223D19.2, RP11-214K3.25, HMGN2P8, MYADM, APOBEC3F, TMEM128, EEF1DP2, RP11-611L7.2, ZNF468, HNRNPA1P62, CYP4F11, TRGV4, ETNK2, NCK2, HOXB4, DPY19L4, ZNF772, PSPC1P1, HYDIN, ANKRD40, FAM238B, PTHLH, CAMK2A,
SLC16A12, PCGF3, OR10Y1P, C21orf91, LAT, ZNF404, NCOR1P1, SLC8A1, LCE3D, TPTE2P1, CBY1, UGT2B7, MRPS31P4, STARD5, RP11-727A23.1, TMEM256-PLSCR3, RASA4DP, TP53TG3D, THBS4, RP11-27I1.4, TBC1D14, SAA2, HOXB2, LRRC8C, FAM90A1,
FREM1, CTD-2666L21.1, ZCCHC18, OLFM4, AC244489.1, HSD3BP5, SPTLC1, RP11-475I24.9, HOXA4, TEX21P, UBE2L5, AC093724.2, TPTE2P5, CA10, AC243587.1, HMGN2P5, TBX18, ST13P20, CA3, RP11-248C1.3, HSD3BP4, HMGB1, GJB2, KRT2, RP13-512J5.1,
FKBP4P1, RPL23AP49, AC092835.2, RP11-15H20.8, BMS1P12, RP11-413E6.11, ZNF43, CYP4F25P, IQUB, CKS1BP7, ERLEC1P1, SBSN, BPI, RNF185, RP11-17M15.2, RP11-1223D19.1, GUCY1A1, LMCD1, RPSAP41, FAM90A26, ZNF518B, SPECC1L-ADORA2A, ANKRD20A2P, FAM91A3P, CD27,
RP11-262H14.11, RP11-611O2.3, ROCK1P1, SCN3A, REP15, RNASE4, ADH1A, INTS12, PCED1B, RP11-795F19.5, GLUD2, CAVIN2, RP11-211N8.3, MUCL3, UBE2D2, KCNE2, MTTP, CLCA4, PROM1, SPATA20P1, TMEM61, UBE2Q2P16, GLYATL1P1, UBE2L4, PTCHD3P1

Transcription factor: ZNF415 (zinc finger protein 415)
